# GO0045165 cell fate commitment

Organism: Rattus norvegicus
Source: miEAA, miRWalk GO mature

microRNAs (12):
rno-miR-30a-5p, rno-miR-124-3p, rno-miR-190a-5p, rno-miR-494-3p, rno-miR-383-5p, rno-miR-9a-5p, rno-miR-338-3p, rno-miR-96-5p, rno-miR-499-5p, rno-miR-34a-5p, rno-miR-30c-5p, rno-miR-182
